Nucleosomal DNA Binding (GO:0031492)
Homo sapiens, Enrichr library GO Molecular Function 2026

Set type: genes annotated to a Gene Ontology molecular function
Resource: http://www.geneontology.org/

Genes (41):
ACTB, ACTL6A, CENPA, CHD4, GATAD2B, H1-0, H1-1, H1-10, H1-2, H1-3, H1-4, H1-5, H1-6, H1-7, H1-8, H2AZ1, H3-3A, H3-4, H3-5, H3-7, H3C1, H3C13, H3Y1, H3Y2, HDAC1,
HDAC2, HMGA2, HNRNPC, MACROH2A1, MBD2, MBD3, MTA2, RBBP4, RCC1, SMARCA4, SMARCB1, SMARCC1, SMARCC2, SMARCD2, SMARCE1, VRK1
